MAP kinase activity
Danio rerio, Gene Ontology annotations

Catalysis of the reaction: protein + ATP = protein phosphate + ADP. This reaction is the phosphorylation of proteins. Mitogen-activated protein kinase; a family of protein kinases that perform a crucial step in relaying signals from the plasma membrane to the nucleus. They are activated by a wide range of proliferation- or differentiation-inducing signals; activation is strong with agonists such as polypeptide growth factors and tumor-promoting phorbol esters, but weak (in most cell backgrounds) by stress stimuli.

Identifier: GO:0004707
Synonyms: ERK1; mitogen activated kinase activity
Parent terms: is a protein serine/threonine kinase activity
Child terms with annotated genes: JUN kinase activity (2)
Aspect: molecular function
Evidence codes: IDA direct assay; IEA electronic annotation; ISS sequence or structural similarity

Genes annotated directly (2):
- mapk14a (mitogen-activated protein kinase 14a): enables, IDA PMID:10995439; IEA
- mapk14b (mitogen-activated protein kinase 14b): enables, IEA; ISS; ISS PMID:10995439

Genes annotated directly: enables, IEA (10):
nlk2, mapk12a, cdk21, mapk15, mapk9, mapk10, mapk3, mapk7, mapk13, mapk8b
